# Motor Neuron Disease

Organism: Mus musculus
Source: miEAA, miRWalk Diseases mature

microRNAs (1):
- mmu-miR-206-3p
